GO term: 3'-phosphoadenosine 5'-phosphosulfate transmembrane transporter activity
Species: Schizosaccharomyces pombe
Database: Gene Ontology annotations
Description: Enables the transfer of 3'-phosphoadenosine 5'-phosphosulfate, a naturally occurring mixed anhydride synthesized from adenosine 5'-phosphosulfate, from one side of a membrane to the other.
Identifier: GO:0046964
Synonyms: 3'-phosphoadenosine 5'-phosphosulphate transporter activity; adenosine 3'-phosphate 5'-phosphosulfate transmembrane transporter activity; PAPS transporter activity
Parent terms: is a adenine nucleotide transmembrane transporter activity; is a purine ribonucleotide transmembrane transporter activity; is a sulfur compound transmembrane transporter activity
Aspect: molecular function
Evidence codes: IBA biological aspect of ancestor; ISO sequence orthology

Genes annotated directly (1):
- mrx21 (coenzyme A/ diphosphate transporter): enables, ISO; IBA
